advanced sleep phase syndrome
Rattus norvegicus, Alliance of Genome Resources disease annotations

A sleep disorder that involves an altered circadian rhythm resulting in falling asleep in early evening and awaking very early in the morning.

Identifier: DOID:0050628
Synonyms: circadian rhythm sleep disorders; disturbed nyctohemeral rhythm; disturbed nyctohemeral rhythms; familial advanced sleep-phase syndrome; non 24 hour sleep wake disorder; nonorganic sleep wake cycle disorders
Parent terms: is a autosomal dominant disease; is a sleep disorder; is a Dyssomnias; is a Chronobiology Disorders; is a Occupational Diseases
Child terms with annotated genes: advanced sleep phase syndrome 4 (1); advanced sleep phase syndrome 1 (1); advanced sleep phase syndrome 2 (1); advanced sleep phase syndrome 3 (1); delayed sleep phase syndrome (1)
Evidence codes: IEA electronic annotation

Associated genes (6):
- Per2 (period circadian regulator 2): implicated via orthology, IEA based on PER2 (Hsa)
- Csnk1a1 (casein kinase 1, alpha 1): implicated via orthology, IEA based on HRR25 (Sce)
- Aanat (aralkylamine N-acetyltransferase): implicated via orthology, IEA based on AANAT (Hsa)
- Csnk1e (casein kinase 1, epsilon): implicated via orthology, IEA based on HRR25 (Sce)
- Csnk1d (casein kinase 1, delta): implicated via orthology, IEA based on CSNK1D (Hsa), HRR25 (Sce)
- Per3 (period circadian regulator 3): implicated via orthology, IEA based on PER3 (Hsa)

Further genes annotated to more specific terms (2):
Timeless, Cry1
